negative regulation of glial cell proliferation
Homo sapiens, Harmonizome dataset GO Biological Process Annotations 2015

Any process that stops or decreases the rate or extent of glial cell proliferation. (Gene Ontology, GO_0060253)

Link: http://amigo.geneontology.org/amigo/term/GO:0060253
Set type: biological process

Genes (9):
- DICER1 (dicer 1, ribonuclease III)
- ADCYAP1 (adenylate cyclase activating polypeptide 1)
- ASCL2 (achaete-scute family bHLH transcription factor 2)
- SOX11 (SRY-box transcription factor 11)
- TSPO (translocator protein)
- SKI (SKI proto-oncogene)
- HES1 (hes family bHLH transcription factor 1)
- RNF10 (ring finger protein 10)
- NOTCH1 (notch receptor 1)
